Organism: Homo sapiens
Source: Harmonizome dataset GO Biological Process Annotations
Set type: biological process
Association: gene-biological process associations from curated gene annotations
Measurement: association by literature curation

Genes (9):
CBLB CD3E CD86 CLC FOXP3 HLA-G IDO1 ITCH TGFBR2

Gene set: regulation of t cell tolerance induction
Any process that modulates the frequency, rate, or extent of T cell tolerance induction. (Gene Ontology, GO_0002664)
Link: http://amigo.geneontology.org/amigo/term/GO:0002664
